# PD085832

Organism: Homo sapiens
Source: Probes & Drugs

Targets (16):
- ALKBH3 (alkB homolog 3, alpha-ketoglutarate dependent dioxygenase): biochemical pActivity 5.14
- ALPG (alkaline phosphatase, germ cell): biochemical pActivity 4.82
- ALPL (alkaline phosphatase, biomineralization associated): biochemical pActivity 4.77
- FBXO3 (F-box protein 3): biochemical pActivity 4.4
- GAA (alpha glucosidase): biochemical pActivity 4.8
- IAP: biochemical pActivity 4.94
- KDM4E (lysine demethylase 4E): biochemical pActivity 4.8
- KMT2A (lysine methyltransferase 2A): biochemical pActivity 4.9
- L3MBTL1 (L3MBTL histone methyl-lysine binding protein 1): biochemical pActivity 4.4
- MAPT (microtubule associated protein tau): biochemical pActivity 4.72
- MEN1 (menin 1): biochemical pActivity 4.9
- POLB (DNA polymerase beta): biochemical pActivity 4.4
- PTPN11 (protein tyrosine phosphatase non-receptor type 11): biochemical pActivity 5.0
- RORC (RAR related orphan receptor C): biochemical pActivity 4.95
- TP53 (tumor protein p53): biochemical pActivity 4.6
- TSHR (thyroid stimulating hormone receptor): biochemical pActivity 4.6
